Organism: Homo sapiens
Source: Harmonizome dataset GeneSigDB Published Gene Signatures
Set type: PubMedID
Association: gene-PubMedID associations by PubMedID of publication reporting gene signature
Measurement: association by data aggregation

Genes (30):
- HSPD1 (heat shock protein family D (Hsp60) member 1)
- CCN1 (cellular communication network factor 1)
- CCNB1 (cyclin B1)
- AKAP12 (A-kinase anchoring protein 12)
- CASP8 (caspase 8)
- CTNNA1 (catenin alpha 1)
- CTSC (cathepsin C)
- MMP11 (matrix metallopeptidase 11)
- PRNP (prion protein (Kanno blood group))
- CD59 (CD59 molecule (CD59 blood group))
- YBX3 (Y-box binding protein 3)
- SPARC (secreted protein acidic and cysteine rich)
- CASP4 (caspase 4)
- MAPK9 (mitogen-activated protein kinase 9)
- FGFR1 (fibroblast growth factor receptor 1)
- PSMA2 (proteasome 20S subunit alpha 2)
- VIM (vimentin)
- MYLK (myosin light chain kinase)
- ITGB8 (integrin subunit beta 8)
- FOSL1 (FOS like 1, AP-1 transcription factor subunit)
- MYC (MYC proto-oncogene, bHLH transcription factor)
- AXL (AXL receptor tyrosine kinase)
- ELK3 (ETS transcription factor ELK3)
- CCND1 (cyclin D1)
- TIMP1 (TIMP metallopeptidase inhibitor 1)
- GSTO1 (glutathione S-transferase omega 1)
- ETS1 (ETS proto-oncogene 1, transcription factor)
- AIMP1 (aminoacyl tRNA synthetase complex interacting multifunctional protein 1)
- CAPN2 (calpain 2)
- EPHA2 (EPH receptor A2)

Set: 14755241-Table2b
Study: PMID:14755241
Link: http://genesigdb.org/genesigdb/signaturedetail.jsp?signatureId=14755241-Table2b
